# ferric iron binding

Organism: Candida dubliniensis CD36
Source: Gene Ontology annotations
Aspect: molecular function
Evidence codes: IEA electronic annotation

Binding to a ferric iron ion, Fe(III).

Genes annotated directly (3):
- CD36_21520 (uncharacterized protein): enables, IEA
- YFH1 (ferroxidase): enables, IEA
- HQD2 (uncharacterized protein): enables, IEA

Identifier: GO:0008199
Parent terms: is a iron ion binding
